# UUAGGCA

Organism: Mus musculus
Source: miEAA, miRBase Seed family mature

microRNAs (1):
mmu-miR-1948-3p
